Organism: Homo sapiens
Source: miEAA, NPInter mature

microRNAs (1):
- hsa-miR-106a-3p

microRNA set: RP5-983H21.3
